# radial glia guided migration of Purkinje cell (GO:0021942)

Organism: Mus musculus
Source: miEAA, GO Annotations indirect mature

microRNAs (13):
- mmu-miR-7b-5p
- mmu-miR-709
- mmu-miR-511-3p
- mmu-miR-1192
- mmu-miR-211-5p
- mmu-miR-758-3p
- mmu-miR-495-3p
- mmu-miR-298-5p
- mmu-miR-204-5p
- mmu-miR-425-5p
- mmu-miR-3059-5p
- mmu-miR-3971
- mmu-miR-26a-5p
